positive regulation of organ growth
Homo sapiens, Harmonizome dataset GO Biological Process Annotations

Any process that activates or increases the frequency, rate or extent of growth of an organ of an organism. (Gene Ontology, GO_0046622)

Link: http://amigo.geneontology.org/amigo/term/GO:0046622
Set type: biological process
Association: gene-biological process associations from curated gene annotations
Measurement: association by literature curation

Genes (35):
ACACB, ADRB1, AGT, AKAP6, ARX, BASP1, BMP10, CACNA2D2, CCNB1, CDK1, ERBB4, FGF2, FGF8, FGF9, FGFR1, FGFR2, GATA4, GATA6, HEY2, HLX, IL7, MEF2C, NOTCH1, PROX1, RAG2,
RBPJ, SASH3, SERP1, TBX2, TBX20, TBX5, WNT2, WT1, YAP1, YBX3
